# IMP biosynthetic process

Organism: Arabidopsis thaliana
Source: Gene Ontology annotations
Aspect: biological process
Evidence codes: IBA biological aspect of ancestor; IEA electronic annotation

The chemical reactions and pathways resulting in the formation of IMP, inosine monophosphate.

Genes annotated directly (3):
- AT1G36280 (L-Aspartase-like family protein): involved in, IEA
- FAC1 (AMP deaminase, putative / myoadenylate deaminase): involved in, IBA
- AT4G18440 (L-Aspartase-like family protein): involved in, IEA

Further genes annotated to more specific terms (13):
- AT2G37690 (phosphoribosylaminoimidazole carboxylase, putative / AIR carboxylase)
- AT1G31220 (Formyl transferase)
- ASE1 (GLN phosphoribosyl pyrophosphate amidotransferase 1)
- AT2G05140 (phosphoribosylaminoimidazole carboxylase family protein / AIR carboxylase family protein)
- PUR2 (Glycinamide ribonucleotide (GAR) synthetase)
- AT4G17360 (Formyl transferase)
- PUR7 (purin 7)
- PUR4 (purine biosynthesis 4)
- ASE3 (GLN phosphoribosyl pyrophosphate amidotransferase 3)
- AT5G47435 (formyltetrahydrofolate deformylase)
- HGPT (Hypoxanthine-guanine phosphoribosyltransferase)
- ASE2 (GLN phosphoribosyl pyrophosphate amidotransferase 2)
- PUR5 (phosphoribosylformylglycinamidine cyclo-ligase, chloroplast / phosphoribosyl-aminoimidazole synthetase / AIR synthase (PUR5))

Identifier: GO:0006188
Synonyms: IMP anabolism; IMP biosynthesis; IMP formation; IMP synthesis
Parent terms: is a purine ribonucleotide biosynthetic process; is a purine ribonucleoside monophosphate biosynthetic process; is a IMP metabolic process
Child terms with annotated genes: 'de novo' IMP biosynthetic process (12); IMP salvage (2)
